Organism: Mus musculus
Source: miEAA, GO Annotations indirect mature

microRNAs (2):
mmu-let-7b-5p mmu-miR-34b-5p

microRNA set: establishment of bipolar cell polarity involved in cell morphogenesis (GO:0061159)
